microRNA set: regulation of lymphocyte migration
Species: Homo sapiens
Database: miEAA, miRPathDB GO Biological process mature

microRNAs (10):
- hsa-miR-206
- hsa-miR-451a
- hsa-miR-1255b-5p
- hsa-miR-155-5p
- hsa-miR-126-3p
- hsa-miR-200b-3p
- hsa-miR-31-3p
- hsa-let-7g-3p
- hsa-miR-146a-5p
- hsa-miR-1255a
